Phenotype: Right ventricular regional dyskinesia
Species: Homo sapiens
Database: Human Phenotype Ontology gene annotations
Description: A region of the right ventricle exhibits abnormal contraction (dyskinesia) compared to the rest of the ventricle, leading to outward bulging or ballooning during contraction or inadequate inward movement.
Identifier: HP:6000666
Parent terms: is a Abnormal right ventricular function

Genes with this phenotype in their diseases (1):
- TGFB3 (transforming growth factor beta 3): arrhythmogenic right ventricular dysplasia 1 (OMIM:107970, 2/2)
